microRNA set: protein retention in ER lumen (GO:0006621)
Species: Homo sapiens
Database: miEAA, GO Annotations indirect mature

microRNAs (170):
hsa-let-7b-5p, hsa-miR-1-3p, hsa-miR-100-5p, hsa-miR-103a-3p, hsa-miR-106a-3p, hsa-miR-106b-5p, hsa-miR-107, hsa-miR-1184, hsa-miR-1193, hsa-miR-1205, hsa-miR-122-5p, hsa-miR-1227-5p, hsa-miR-124-3p, hsa-miR-1245b-3p, hsa-miR-1256, hsa-miR-1267, hsa-miR-128-1-5p, hsa-miR-128-2-5p, hsa-miR-1297, hsa-miR-130a-3p, hsa-miR-130b-3p, hsa-miR-143-3p, hsa-miR-150-3p, hsa-miR-16-5p, hsa-miR-17-3p,
hsa-miR-17-5p, hsa-miR-181a-5p, hsa-miR-1825, hsa-miR-186-5p, hsa-miR-1915-3p, hsa-miR-1976, hsa-miR-199a-5p, hsa-miR-199b-5p, hsa-miR-19a-3p, hsa-miR-200c-5p, hsa-miR-20a-5p, hsa-miR-20b-3p, hsa-miR-20b-5p, hsa-miR-2114-5p, hsa-miR-215-3p, hsa-miR-219a-2-3p, hsa-miR-224-5p, hsa-miR-26a-1-3p, hsa-miR-26a-2-3p, hsa-miR-26a-5p, hsa-miR-26b-5p, hsa-miR-29c-3p, hsa-miR-301a-3p, hsa-miR-301b-3p, hsa-miR-3130-3p,
hsa-miR-3133, hsa-miR-3135b, hsa-miR-3140-5p, hsa-miR-3153, hsa-miR-3158-5p, hsa-miR-3163, hsa-miR-3182, hsa-miR-3190-5p, hsa-miR-320a-3p, hsa-miR-324-3p, hsa-miR-324-5p, hsa-miR-331-3p, hsa-miR-340-5p, hsa-miR-34c-3p, hsa-miR-362-5p, hsa-miR-3622a-3p, hsa-miR-3652, hsa-miR-3664-5p, hsa-miR-3666, hsa-miR-367-5p, hsa-miR-3672, hsa-miR-3675-3p, hsa-miR-374a-5p, hsa-miR-3925-3p, hsa-miR-3926,
hsa-miR-3944-5p, hsa-miR-423-3p, hsa-miR-4252, hsa-miR-4260, hsa-miR-4279, hsa-miR-4295, hsa-miR-4308, hsa-miR-432-3p, hsa-miR-4423-5p, hsa-miR-4427, hsa-miR-4430, hsa-miR-4433a-3p, hsa-miR-4434, hsa-miR-4465, hsa-miR-4496, hsa-miR-4501, hsa-miR-4516, hsa-miR-452-3p, hsa-miR-4524a-3p, hsa-miR-4531, hsa-miR-454-3p, hsa-miR-4668-5p, hsa-miR-4708-5p, hsa-miR-4720-5p, hsa-miR-4722-3p,
hsa-miR-4726-3p, hsa-miR-4738-3p, hsa-miR-4744, hsa-miR-4770, hsa-miR-4778-5p, hsa-miR-4786-5p, hsa-miR-4797-5p, hsa-miR-4799-3p, hsa-miR-4802-3p, hsa-miR-484, hsa-miR-4999-3p, hsa-miR-500b-3p, hsa-miR-500b-5p, hsa-miR-501-5p, hsa-miR-504-3p, hsa-miR-513b-3p, hsa-miR-5197-3p, hsa-miR-519d-3p, hsa-miR-520f-5p, hsa-miR-544a, hsa-miR-548ad-3p, hsa-miR-548b-3p, hsa-miR-548c-3p, hsa-miR-548s, hsa-miR-550a-3p,
hsa-miR-5571-5p, hsa-miR-5579-5p, hsa-miR-5585-3p, hsa-miR-5588-3p, hsa-miR-5588-5p, hsa-miR-5683, hsa-miR-5687, hsa-miR-5703, hsa-miR-600, hsa-miR-6088, hsa-miR-615-3p, hsa-miR-6501-5p, hsa-miR-6504-3p, hsa-miR-6513-3p, hsa-miR-6515-3p, hsa-miR-660-3p, hsa-miR-6727-3p, hsa-miR-6733-5p, hsa-miR-6739-5p, hsa-miR-6747-3p, hsa-miR-6762-5p, hsa-miR-6764-5p, hsa-miR-6773-3p, hsa-miR-6791-3p, hsa-miR-6802-3p,
hsa-miR-6807-5p, hsa-miR-6829-3p, hsa-miR-6840-3p, hsa-miR-6845-5p, hsa-miR-6864-3p, hsa-miR-6872-3p, hsa-miR-6879-3p, hsa-miR-6884-3p, hsa-miR-7-5p, hsa-miR-744-3p, hsa-miR-766-3p, hsa-miR-769-3p, hsa-miR-7977, hsa-miR-8062, hsa-miR-8069, hsa-miR-877-3p, hsa-miR-922, hsa-miR-92a-3p, hsa-miR-93-5p, hsa-miR-96-5p
